Relations of Homo sapiens RIBC1 in MSigDB transcription factor motif sets, through Pathway Commons

RIBC1 has its expression controlled by E2F1; E2F4; MAZ; RB1; RFX1; TFDP1; TFDP2.